Organism: Arabidopsis thaliana
Source: Gene Ontology annotations
Aspect: molecular function
Evidence codes: IDA direct assay; IEA electronic annotation

Genes annotated directly (2):
- cPT5 (Undecaprenyl pyrophosphate synthetase family protein): enables, IDA PMID:22883514; IEA
- cPT4 (Undecaprenyl pyrophosphate synthetase family protein): enables, IDA PMID:28655749; IEA

Genes annotated directly: enables, IEA (4):
AT5G58784, CPT, cPT6, GPS1

Further genes annotated to more specific terms (24):
AT2G18620 AT2G23400 AT3G14510 AT3G14530 AT3G20160 AT3G29430 AT3G32040 cPT1 cPT8 cPT9 ERA1 FPS1 FPS2 FTA GGPS1 GGPS2 GGPS3 GGPS4 GGPS6 GGR LEW1 PSY SPS1 SPS2

GO term: prenyl diphosphate synthase activity
Catalysis of chain elongation of prenyl diphosphate substrates via one or more condensation reactions with isopentenyl diphosphate to generate linear polymers with defined chain lengths.
Identifier: GO:0120531
Synonyms: IPPS activity; isoprenyl pyrophosphate synthase activity
Parent terms: is a prenyltransferase activity
Child terms with annotated genes: dimethylallyltranstransferase activity (15); geranylgeranyl diphosphate synthase activity (15); (2E,6E)-farnesyl diphosphate synthase activity (13); geranylfarnesyl diphosphate synthase activity (4); ditrans,polycis-polyprenyl diphosphate synthase [(2E,6E)-farnesyl diphosphate specific] activity (10); rubber cis-polyprenylcistransferase activity (1); all-trans-nonaprenyl-diphosphate synthase (geranylgeranyl-diphosphate specific) activity (3)
